Organism: Gallus gallus
Source: Gene Ontology annotations
Aspect: biological process
Evidence codes: IBA biological aspect of ancestor

Genes annotated directly (1):
- BCL6 (BCL6 transcription repressor): involved in, IBA

Further genes annotated to more specific terms (3):
GATA3 KMT2A MYB

GO term: type 2 immune response
An immune response which is associated with resistance to extracellular organisms such as helminths and pathological conditions such as allergy, which is orchestrated by the production of particular cytokines, most notably IL-4, IL-5, IL-10, and IL-13, by any of a variety of cell types including T-helper 2 cells, eosinophils, basophils, mast cells, and nuocytes, resulting in enhanced production of certain antibody isotypes and other effects.
Identifier: GO:0042092
Parent terms: is a immune response
Child terms with annotated genes: T-helper 2 cell differentiation (3)
